GO term: regulation of aerobic respiration
Species: Bos taurus
Database: Gene Ontology annotations
Description: Any process that modulates the frequency, rate or extent of aerobic respiration.
Identifier: GO:1903715
Parent terms: is a regulation of cellular respiration
Regulates: regulates aerobic respiration
Child terms with annotated genes: regulation of oxidative phosphorylation (15); regulation of mitochondrial electron transport, NADH to ubiquinone (2)
Aspect: biological process
Evidence codes: IEA electronic annotation; ISS sequence or structural similarity

Genes annotated directly (1):
- SHMT2 (serine hydroxymethyltransferase 2): involved in, IEA; ISS

Genes annotated directly: involved in, IEA (5):
ACTN3 ARL2 IDE NOP53 VCP

Further genes annotated to more specific terms (13):
TEFM, RHOA, SIRT3, MACROH2A1, COXFA4L2, MLXIPL, SLC25A33, COX7A2L, AK4, PARK7, PPIF, UQCC2, ETFRF1
